Organism: Bos taurus
Source: Gene Ontology annotations
Aspect: biological process
Evidence codes: IMP mutant phenotype

Genes annotated directly (2):
- CSN1S1 (casein alpha s1): involved in, IMP (occurs in theca cell) PMID:24399684
- LOC100126230 (JY-1): involved in, IMP (has input Follicle stimulating hormone) PMID:17978182

GO term: positive regulation of progesterone biosynthetic process
Any process that activates or increases the frequency, rate or extent of progesterone biosynthetic process.
Identifier: GO:2000184
Synonyms: positive regulation of progesterone anabolism; positive regulation of progesterone biosynthesis; positive regulation of progesterone formation; positive regulation of progesterone synthesis
Parent terms: is a positive regulation of steroid biosynthetic process; is a positive regulation of hormone biosynthetic process; is a positive regulation of small molecule metabolic process; is a regulation of progesterone biosynthetic process
Regulates: positively regulates progesterone biosynthetic process
